osteoporosis
Homo sapiens, Harmonizome dataset GWASdb SNP-Disease Associations

Reduction of bone mass without alteration in the composition of bone, leading to fractures. Primary osteoporosis can be of two major types: postmenopausal osteoporosis (OSTEOPOROSIS, POSTMENOPAUSAL) and age-related or senile osteoporosis. (Experimental Factor Ontology, EFO_0003882)

Link: http://jjwanglab.org/gwasdb/gwasdb2/gwasdb2/go_trait/DOID:11476
Set type: disease
Association: gene-disease associations by manual GWAS curation
Measurement: genetic association by data aggregation from genome-wide association and other genetic association studies

Genes (132):
- MCM8 (minichromosome maintenance 8 homologous recombination repair factor)
- TMEM150B (transmembrane protein 150B)
- UIMC1 (ubiquitin interaction motif containing 1)
- HELQ (helicase, POLQ like)
- PRIM1 (DNA primase subunit 1)
- BRSK1 (BR serine/threonine kinase 1)
- RHBDL2 (rhomboid like 2)
- PRRC2A (proline rich coiled-coil 2A)
- LIN28B (lin-28 RNA binding posttranscriptional regulator B)
- ZNF483 (zinc finger protein 483)
- ASH2L (ASH2 like, histone lysine methyltransferase complex subunit)
- TLK1 (tousled like kinase 1)
- RXRG (retinoid X receptor gamma)
- SKOR2 (SKI family transcriptional corepressor 2)
- POLG (DNA polymerase gamma, catalytic subunit)
- FNDC4 (fibronectin type III domain containing 4)
- SYCP2L (synaptonemal complex protein 2 like)
- TDRD3 (tudor domain containing 3)
- CCDC85A (coiled-coil domain containing 85A)
- TRHR (thyrotropin releasing hormone receptor)
- EXO1 (exonuclease 1)
- NLRP11 (NLR family pyrin domain containing 11)
- ALDH7A1 (aldehyde dehydrogenase 7 family member A1)
- CRTC1 (CREB regulated transcription coactivator 1)
- GAB2 (GRB2 associated binding protein 2)
- BEGAIN (brain enriched guanylate kinase associated)
- TRIM66 (tripartite motif containing 66)
- RBM6 (RNA binding motif protein 6)
- FTCDNL1 (formiminotransferase cyclodeaminase N-terminal like)
- COL4A2 (collagen type IV alpha 2 chain)
- METAP1D (methionyl aminopeptidase type 1D, mitochondrial)
- FTO (FTO alpha-ketoglutarate dependent dioxygenase)
- KLHDC8B (kelch domain containing 8B)
- RAP1A (RAP1A, member of RAS oncogene family)
- MECOM (MDS1 and EVI1 complex locus)
- NRCAM (neuronal cell adhesion molecule)
- KDM3B (lysine demethylase 3B)
- NUSAP1 (nucleolar and spindle associated protein 1)
- PHF21A (PHD finger protein 21A)
- KPNA3 (karyopherin subunit alpha 3)
- TBC1D8 (TBC1 domain family member 8)
- EEFSEC (eukaryotic elongation factor, selenocysteine-tRNA specific)
- AKT3 (AKT serine/threonine kinase 3)
- AKAP6 (A-kinase anchoring protein 6)
- LRP1B (LDL receptor related protein 1B)
- BANP (BTG3 associated nuclear protein)
- OLFM2 (olfactomedin 2)
- FADS1 (fatty acid desaturase 1)
- PNP (purine nucleoside phosphorylase)
- ECE2 (endothelin converting enzyme 2)
- ADGRA2 (adhesion G protein-coupled receptor A2)
- SLC14A2 (solute carrier family 14 member 2)
- SLC8A1 (solute carrier family 8 member A1)
- SOX6 (SRY-box transcription factor 6)
- OSBPL1A (oxysterol binding protein like 1A)
- CYP19A1 (cytochrome P450 family 19 subfamily A member 1)
- SPOCK1 (SPARC (osteonectin), cwcv and kazal like domains proteoglycan 1)
- SLC44A4 (solute carrier family 44 member 4)
- TLE4 (TLE family member 4, transcriptional corepressor)
- ACKR1 (atypical chemokine receptor 1 (Duffy blood group))
- RORA (RAR related orphan receptor A)
- DOK6 (docking protein 6)
- TNR (tenascin R)
- TACR3 (tachykinin receptor 3)
- TRAF3IP2-AS1 (TRAF3IP2 antisense RNA 1)
- B3GALNT1 (beta-1,3-N-acetylgalactosaminyltransferase 1 (Globoside blood group))
- KIRREL3 (kirre like nephrin family adhesion molecule 3)
- FLJ32955
- IQCH (IQ motif containing H)
- PLCL1 (phospholipase C like 1 (inactive))
- DYNC1H1 (dynein cytoplasmic 1 heavy chain 1)
- DSCAML1 (DS cell adhesion molecule like 1)
- UNC13C (unc-13 homolog C)
- REDIC1 (regulator of DNA class I crossover intermediates 1)
- HTR4 (5-hydroxytryptamine receptor 4)
- PIGZ (phosphatidylinositol glycan anchor biosynthesis class Z (Gwada blood group))
- AGAP1 (ArfGAP with GTPase domain, ankyrin repeat and PH domain 1)
- WDFY4 (WDFY family member 4)
- SGIP1 (SH3GL interacting endocytic adaptor 1)
- ZFHX4 (zinc finger homeobox 4)
- ANTXR1 (ANTXR cell adhesion molecule 1)
- RNF44 (ring finger protein 44)
- CHN2 (chimerin 2)
- NKX2-1 (NK2 homeobox 1)
- TBC1D22A (TBC1 domain family member 22A)
- KRT82 (keratin 82)
- BANK1 (B cell scaffold protein with ankyrin repeats 1)
- VCAN (versican)
- MYO16 (myosin XVI)
- DAPP1 (dual adaptor of phosphotyrosine and 3-phosphoinositides 1)
- DLGAP2 (DLG associated protein 2)
- SLC12A3 (solute carrier family 12 member 3)
- RBFOX1 (RNA binding fox-1 homolog 1)
- NUDCD1 (NudC domain containing 1)
- PRDM5 (PR/SET domain 5)
- DLGAP1 (DLG associated protein 1)
- SHISAL2A (shisa like 2A)
- OFCC1 (orofacial cleft 1 candidate 1 (pseudogene))
- KRT84 (keratin 84)
- SLCO3A1 (solute carrier organic anion transporter family member 3A1)
- DYNC2H1 (dynein cytoplasmic 2 heavy chain 1)
- SLIT2 (slit guidance ligand 2)
- CSMD2 (CUB and Sushi multiple domains 2)
- TASP1 (taspase 1)
- NXPH1 (neurexophilin 1)
- NCKAP5 (NCK associated protein 5)
- DNAH9 (dynein axonemal heavy chain 9)
- OPCML (opioid binding protein/cell adhesion molecule like)
- OTOGL (otogelin like)
- DAZAP1 (DAZ associated protein 1)
- LRRC41 (leucine rich repeat containing 41)
- NAALAD2 (N-acetylated alpha-linked acidic dipeptidase 2)
- F13A1 (coagulation factor XIII A chain)
- EEF1DP3 (eukaryotic translation elongation factor 1 delta pseudogene 3)
- ATP10B (ATPase phospholipid transporting 10B (putative))
- DEXI (Dexi homolog)
- TANC1 (tetratricopeptide repeat, ankyrin repeat and coiled-coil containing 1)
- PADI2 (peptidyl arginine deiminase 2)
- SAMD12 (sterile alpha motif domain containing 12)
- PBX1 (PBX homeobox 1)
- MCTP1 (multiple C2 and transmembrane domain containing 1)
- GDPD5 (glycerophosphodiester phosphodiesterase domain containing 5)
- THSD4 (thrombospondin type 1 domain containing 4)
- PCDH9 (protocadherin 9)
- NDUFA11 (NADH:ubiquinone oxidoreductase subunit A11)
- ZRANB2-DT (ZRANB2 divergent transcript)
- PRKN (parkin RBR E3 ubiquitin protein ligase)
- WRN (WRN RecQ like helicase)
- ARHGAP22 (Rho GTPase activating protein 22)
- PRIMPOL (primase and DNA directed polymerase)
- PRPF31 (pre-mRNA processing factor 31)
- EGF (epidermal growth factor)
